slit diaphragm assembly
Rattus norvegicus, Gene Ontology annotations

The aggregation, arrangement and bonding together of a set of components to form a slit diaphragm, specialized cell-cell junction found between the interdigitating foot processes of the glomerular epithelium (the podocytes) in the vertebrate kidney, which is adapted for facilitating glomerular filtration.

Identifier: GO:0036060
Parent terms: is a filtration diaphragm assembly
Aspect: biological process
Evidence codes: IEA electronic annotation; ISO sequence orthology; ISS sequence or structural similarity

Genes annotated directly (2):
- Nphs1 (NPHS1 adhesion molecule, nephrin): involved in, ISS; ISO
- Ptpro (protein tyrosine phosphatase, receptor type, O): involved in, IEA; ISO
